GO term: regulation of membrane potential
Species: Xenopus laevis
Database: Gene Ontology annotations
Description: Any process that modulates the establishment or extent of a membrane potential, the electric potential existing across any membrane arising from charges in the membrane itself and from the charges present in the media on either side of the membrane.
Identifier: GO:0042391
Parent terms: is a regulation of biological quality
Child terms with annotated genes: action potential (1); regulation of mitochondrial membrane potential (2); membrane hyperpolarization (1); regulation of membrane repolarization (1); membrane repolarization (3); regulation of action potential (3)
Aspect: biological process
Evidence codes: IEA electronic annotation

Genes annotated directly: acts upstream of or within, IEA (10):
chrne.L chrna1.L cacna1s.S cacna1c.S kcnq1.S chrna1.S kcnk16.L chrna1.2.L gba1.L kcnq1.L

Further genes annotated to more specific terms (9):
rnf207.S, fmr1.L, pid1.L, cftr.L, atp1b1.S, kcna2.L, atp1a1.L, fmr1.S, pid1.S
